Organism: Homo sapiens
Source: Gene Ontology annotations
Aspect: biological process
Evidence codes: IBA biological aspect of ancestor; TAS traceable author statement

Genes annotated directly (3):
- AK5 (adenylate kinase 5): involved in, TAS PMID:10215863
- CMPK1 (cytidine/uridine monophosphate kinase 1): involved in, TAS PMID:10462544
- DHODH (dihydroorotate dehydrogenase (quinone)): involved in, IBA

Further genes annotated to more specific terms (21):
- AK9 (adenylate kinase 9)
- CAD (carbamoyl-phosphate synthetase 2, aspartate transcarbamylase, and dihydroorotase)
- CDA (cytidine deaminase)
- CTPS1 (CTP synthase 1)
- CTPS2 (CTP synthase 2)
- DCK (deoxycytidine kinase)
- NME1 (NME/NM23 nucleoside diphosphate kinase 1)
- NME2 (NME/NM23 nucleoside diphosphate kinase 2)
- NME3 (NME/NM23 nucleoside diphosphate kinase 3)
- NME4 (NME/NM23 nucleoside diphosphate kinase 4)
- NME5 (NME/NM23 family member 5)
- NME6 (NME/NM23 nucleoside diphosphate kinase 6)
- NME7 (NME/NM23 family member 7)
- NME9 (NME/NM23 family member 9)
- UCK1 (uridine-cytidine kinase 1)
- UCK2 (uridine-cytidine kinase 2)
- UCKL1 (uridine-cytidine kinase 1 like 1)
- UMPS (uridine monophosphate synthetase)
- UPP1 (uridine phosphorylase 1)
- UPP2 (uridine phosphorylase 2)
- UPRT (uracil phosphoribosyltransferase homolog)

GO term: pyrimidine ribonucleotide biosynthetic process
The chemical reactions and pathways resulting in the formation of a pyrimidine ribonucleotide, a compound consisting of nucleoside (a pyrimidine base linked to a ribose sugar) esterified with a phosphate group at either the 3' or 5'-hydroxyl group of the sugar.
Identifier: GO:0009220
Synonyms: pyrimidine ribonucleotide anabolism; pyrimidine ribonucleotide biosynthesis; pyrimidine ribonucleotide formation; pyrimidine ribonucleotide synthesis
Parent terms: is a pyrimidine nucleotide biosynthetic process; is a pyrimidine ribonucleotide metabolic process; is a ribonucleotide biosynthetic process
Child terms with annotated genes: UMP biosynthetic process (11); UDP biosynthetic process (5); UTP biosynthetic process (9); CTP biosynthetic process (16); CMP biosynthetic process (4); pyrimidine ribonucleotide salvage (7); CDP biosynthetic process (2)
